Organism: Homo sapiens
Source: miEAA, GO Annotations indirect mature

microRNAs (64):
hsa-miR-130b-5p, hsa-miR-23b-5p, hsa-miR-3913-5p, hsa-miR-149-3p, hsa-miR-515-5p, hsa-miR-519d-5p, hsa-miR-3689b-3p, hsa-miR-6808-5p, hsa-miR-147a, hsa-miR-6893-5p, hsa-miR-6779-5p, hsa-miR-148b-3p, hsa-miR-4753-3p, hsa-miR-383-3p, hsa-miR-887-5p, hsa-miR-3940-5p, hsa-miR-4649-3p, hsa-miR-30c-1-3p, hsa-miR-30b-3p, hsa-miR-1321, hsa-miR-519e-5p, hsa-miR-548al, hsa-miR-6513-5p, hsa-miR-4722-5p, hsa-miR-3689a-3p,
hsa-miR-335-5p, hsa-miR-4494, hsa-miR-4768-3p, hsa-miR-665, hsa-miR-1272, hsa-miR-9-5p, hsa-miR-4756-5p, hsa-miR-5695, hsa-miR-4728-5p, hsa-miR-1322, hsa-miR-3689c, hsa-miR-4478, hsa-miR-6839-3p, hsa-miR-450a-1-3p, hsa-miR-7160-5p, hsa-miR-545-3p, hsa-miR-3929, hsa-miR-3122, hsa-miR-23a-5p, hsa-miR-1273h-5p, hsa-miR-6780a-5p, hsa-miR-4639-3p, hsa-miR-452-3p, hsa-miR-6883-5p, hsa-miR-4330,
hsa-miR-6785-5p, hsa-miR-4739, hsa-miR-124-3p, hsa-miR-1827, hsa-miR-6799-5p, hsa-miR-7106-5p, hsa-miR-24-3p, hsa-miR-4445-3p, hsa-miR-30c-2-3p, hsa-miR-940, hsa-miR-4291, hsa-miR-4507, hsa-miR-6788-5p, hsa-miR-499b-5p

microRNA set: histamine transport (GO:0051608)
